ZNF608 (zinc finger protein 608)
Homo sapiens, ChEA3 tissue library, endocrine glands

Content: genes co-expressed with the factor in samples of this tissue

Co-expressed genes (300):
ZNF518A, RP11-295P9.13, AF011889.5, NUDT3, RBBP4P2, PDPR, HMGB1P35, RP11-1023L17.1, HAPSTR1, RP13-33H18.1, CCDC150P1, TMEM260, ZNF337, OR2A1, TAOK1, RP11-815J4.6, BMS1P4, ZNF512, TRPC5OS, SSPN, RP11-141C7.2, RP4-777O23.3, ENPP7P1, SDHAP1, GS1-114I9.3,
RP11-206L10.8, PARGP1, RP11-419C5.2, SUGT1, CSNK1G1, AGAP5, AC007875.2, PARG, LINC00680, NKAPP1, PFN1P8, NBPF12, SUGT1P3, SPINK7, OR2A9P, PFN1P6, AC092835.2, RP11-55J15.2, ALG1L2, XX-CR54.1, RP11-248C1.3, RP11-403I13.4, ANKRD18A, MED28P7, TMED11P,
UHRF2P1, ANKRD18DP, LMO7, MRPL35P3, PPP1R2, RP13-210D15.9, CAPN3, GUCY2C, RP11-382B18.5, POLR1HASP, RP11-495P10.10, ENPP7P4, BX004987.1, RNY4P13, KCNJ10, BMS1P3, PRB3, BP-2171C21.2, RP11-106M3.2, RP11-403F21.4, TPTE2P5, RP11-23J9.7, SYNM, PRSS51, RP11-303G3.6,
ANKRD62P1, KLRA1P, CDR1, RP11-504P24.3, HCG27, DEFB109A, TDH, RP11-96C23.11, RP5-937E21.8, XXBAC-BPG32J3.20, AGAP9, NBPF5P, TRBV27, TEX21P, CASP8AP2, CXorf51B, PPP1R2B, RP11-794P6.2, RP11-84A14.6, RP3-465N24.5, KIZ, CD99P1, GOLGA8M, RPS21P4, RP1-172N19.1,
CCDC179, BMS1P21, DDN, AC096579.13, CTD-2547E10.6, RP11-551L14.8, ZNF705EP, ADAM7, PDXDC2P, XX-FW81066F1.2, SLC25A24P1, PFN1P3, TPTEP1, CTD-2313N18.7, DEFB109B, RP11-402G3.3, RP11-146B14.1, CALML3, AC005779.2, RP11-266K4.1, RP11-611O2.3, RPSAP41, UGT2B17, CTD-2285G11.1, RP11-343C2.7,
ZBTB32, LA16C-306E5.2, TRGV2, H3-4, RP11-322N21.2, RP11-23J9.6, HSFY2, H3P4, AC073464.7, C16orf82, SAA2-SAA4, TRGV3, DEFB109D, CDIPTOSP, ZNF705A, CFAP47, RP11-402G3.5, TUBA3C, MT1X, MCHR2, RPS3AP34, MBL1P, RNF2P1, PARP4P3, IFNG,
SMURF2P1, RP11-249L12.1, RP11-213G2.1, PPP1R2P1, RP11-369J21.13, BMS1P7, AC098826.5, RNASE11, RP11-15B24.3, ACOT6, RP11-141C7.5, RP11-508N22.9, CLEC12B, OR2C3, CFAP99, RP11-274B21.2, KIAA0040, RP11-27I1.4, CATSPERZ, FAM236A, FTCDNL1, PFN1P4, PGBD4P3, CREB1, OR7E47P,
RP11-96L14.8, OFD1P6Y, COCH, ULK4P2, ANKRD20A4P, AC010547.9, GREP1, UBXN8, C5orf67, ENPP7P3, LMAN1L, TP53TG3, RP11-645C24.4, ZP3RP, CYP4F25P, TEX12, OR10R2, AC009120.3, CLDN34, CSPG4P11, PPP1R2P2, RP11-236F9.2, PRM2, RPL23AP1, PDXDC1,
RP11-73B2.6, RP11-119D9.4, SULT1A3, RP11-407P15.1, ATE1OSP, OR5BT1P, AC090958.5, CTB-161M19.2, IFITM4P, RP11-77K12.5, ADGRG3, MGAM2, ADAM5, PLGLB2, ZKSCAN2, RP5-905H7.10, ST7, CTD-2666L21.1, OR6E1P, ANTXRL, MAL2, IQCH, RPL23AP51, MEI4, CCPG1,
OR7E12P, ULK4P1, AC018804.6, OR10R3P, SCAMP1, RP11-104H15.12, MRPS31P4, TTC36, AC131097.4, AC007272.3, RP11-368M16.7, LY6L, MIPEPP3, RP11-322E11.6, DEFB131A, RP11-506K19.1, ALX3, RP11-262H14.11, VPS11, OR6F1, PPIEL, LDC1P, NBPF4, TSSK1B, RP11-43F13.1,
RP11-131M6.1, OR14A2, RP11-265D19.6, STRIP1, KIF27, RP11-403P17.5, ANTXRLP1, CH17-472G23.1, BP-2189O9.2, FXYD6-FXYD2, C1QTNF9, RP11-453E17.3, RP11-702H23.2, CTD-2134P3.2, RP11-903H12.5, PTCHD3P1, IGHE, TUBA3D, HLA-L, RP11-392E22.5, TTC4P1, PDZK1P1, AL450992.6, RP11-353N4.5, SPEM1,
IL21, AC243790.1, FRG2KP, RP11-123K3.4, PCBP2, RP11-50E11.2, NBPF1, CDK3, PRIM2, SNX18P3, GHRL, DPYS, MMP12, SLC30A5, FAM231D, PRM1, PDPK2P, C16orf46, MICE, AC213203.1, RP11-204M4.2, C1QTNF3-AMACR, TMEM202, KLHL31, RP11-746M1.2
